GO term: negative regulation of T cell mediated immune response to tumor cell
Species: Homo sapiens
Database: Gene Ontology annotations
Description: Any process that stops, prevents, or reduces the frequency, rate, or extent of a T cell mediated immune response to tumor cell.
Identifier: GO:0002841
Synonyms: down regulation of T cell mediated immune response to tumor cell; down-regulation of T cell mediated immune response to tumor cell; downregulation of T cell mediated immune response to tumor cell; negative regulation of T cell mediated immune response to tumour cell; negative regulation of T lymphocyte mediated immune response to tumor cell; negative regulation of T-cell mediated immune response to tumor cell
Parent terms: is a negative regulation of T cell mediated immunity; is a negative regulation of immune response to tumor cell; is a regulation of T cell mediated immune response to tumor cell
Regulates: negatively regulates T cell mediated immune response to tumor cell
Aspect: biological process
Evidence codes: IDA direct assay; IEA electronic annotation; IMP mutant phenotype

Genes annotated directly (8):
- AHR (aryl hydrocarbon receptor): involved in, IDA PMID:32818467
- CD274 (CD274 molecule): involved in, IMP PMID:28813410; IMP PMID:28813417
- IL4I1 (interleukin 4 induced 1): involved in, IDA PMID:32818467; IEA
- LAG3 (lymphocyte activating 3): involved in, IDA PMID:40101708; IEA
- MAPK3 (mitogen-activated protein kinase 3): involved in, IDA PMID:37208329
- PDCD1 (programmed cell death 1): involved in, IDA PMID:38377992
- UFL1 (UFM1 specific ligase 1): involved in, IDA PMID:38377992
- USP5 (ubiquitin specific peptidase 5): involved in, IDA PMID:37208329
